Organism: Homo sapiens
Source: ChEA3 tissue library, circulatory
Content: genes co-expressed with the factor in samples of this tissue

Co-expressed genes (300):
TXK, TRAJ31, CD3E, IKZF1, IPCEF1, DENND2D, TRAJ6, FYB1, PARVG, TRAJ3, TRAJ21, TRAJ36, BTLA, TRAV27, TRAJ42, ATP5MC2P3, LEF1, FNDC9, TRAJ16, APOBR, TRAJ23, ITK, IGHVIII-2-1, SCML4, RNF138P1,
ZNF831, TRAJ38, TRAJ17, TRAJ33, C11orf65, TRAJ40, TRAJ41, IKZF3, TLDC2, TBC1D10C, TRAJ29, TRAJ10, GVINP1, TRAJ44, PNISR, CCL21, STK4, RP11-241M13.2, IL16, RASGRP2, HSPE1P11, TRABD2A, TRAJ9, RP1-151B14.9, BCL2,
TMC8, TRBJ1-3, TRAJ27, TRAJ37, CSF3R, SMCHD1, TRAJ11, TRAJ13, RP4-673D20.5, ATM, CCDC88B, TRAJ19, KANSL1, IKZF2, FCRL1, CTD-2193P3.1, BTNL9, CCNG1P1, NLRP6, TRBV19, FCMR, SELL, FHIT, TRAJ48, CD226,
SORL1, PRKCB, CAMK4, LY9, ARL17B, SIGLEC10, FDCSP, FKBP5, CD84, SCN4A, TRAV17, SLA, RBBP8P1, RP11-236F9.2, NKTR, FAM185BP, RPL21P123, RP11-564A8.8, GPR18, SNX20, RDM1, NCKAP1L, FMN1, ACAP1, TMPRSS4,
TRAJ39, OXNAD1, IRAG2, JAK3, RCAN3, NIBAN3, RP11-317B3.2, SLC11A1, RP11-995C19.2, N4BP2L1, CXCL13, PDSS1P1, ZPBP2, AQP7, DOCK8, FGD2, RP11-848G14.5, TRAJ55, PZP, CTB-133G6.1, KBTBD11, AC124914.3, USP15, ZBTB25, DAPP1,
MYO3A, TRAJ12, SPN, TRBV12-1, RP11-428G5.4, TRBJ1-5, LRRN2, HELB, IL7R, ETS1, SLC5A12, KDM7A, ANTXRLP1, C11orf21, STAB2, LYZL6, TRBV7-7, RNF113B, ARRDC5, NPIPB4, SYNE2, KLKP1, CD28, RP11-380G5.3, ADAM28,
RP13-93L13.1, SLC68A2P, LRRC37A2, B3GALNT1P1, BIN2, TRBV7-6, MS4A1, KCTD9P1, TRAF3IP3, SIDT1, MAK, TRBJ1-2, NIPBL, VNN2, NPIPB5, MS4A4E, TRAJ7, N4BP2L2, HNRNPA1P76, GOLGA5P1, GLUL, CCNL2P1, DLEU1, ACSM2B, RP11-386I23.1,
KCNB1, ARG1, MTND5P5, IL10RA, ADGRG2, FOXO3, RAPGEF6, LRRC37BP1, OR10G2, LRRC37A3, MGAM2, RP11-737O24.3, RP11-182I10.1, MPV17L, TIMD4, SLAMF6, CNR1, PTPRC, TRAJ46, PATL2, SERINC5, GHR, ROCK1, STK17B, KYNU,
ZNF37BP, TRBJ1-4, ZNF90P1, TUT4, IQGAP2, RP11-271K11.5, HOOK3, GRIN2B, CPM, SMG1P7, GPR160, ATXN3, LYST, TC2N, TSHZ2, SLED1, RASGRP1, ZNF101, ZNF19, TRAJ25, BPIFA3, GPR83, CLEC4E, AC073052.1, PHC3,
DPEP2, SLC35E3, SYK, TRAJ20, RP11-1264N5.1, TESPA1, TRAJ8, ATOSA, SYTL1, RP11-231N9.1, MYO1F, GLB1L3, SLC30A2, ZNF439, RP11-437B10.1, TRBJ1-6, PARP11, RP11-558F24.2, HLA-DPB2, ADH1B, MED28, RP11-203I2.2, TRBV23-1, WAS, ZFAND5,
ALPK1, NPL, AL136097.1, NPIPB9, IGFL2, AP000769.1, TRAJ43, RP11-327P2.7, TRAJ52, DMTF1, LSP1, PDE6A, RBL2, GPR82, SHOC1, TRAV1-2, SLC37A2, AL596220.1, AC022819.1, TREML5P, RBM39, CEP85L, CYB5R4, TENM1, TNFSF11,
TXNIP, RYR1, KLRD1, RP11-22B10.3, NPAP1, TRBV3-1, TRAV12-1, TRAJ51, CD163, SMG1, SEPTIN7P2, GSDMB, PLEKHH2, SPIC, OPRM1, C12orf42, C5AR2, DPRXP3, ATXN7, GOLGA2P5, FCGR3B, RP11-798G7.4, POLR2J2, ANKRD12, PARP8

Transcription factor: TCF7 (transcription factor 7)
